# dropped

Organism: Homo sapiens
Source: Harmonizome dataset GeneRIF Biological Term Annotations
Set type: biological term
Association: gene-biological term associations from literature-supported statements describing functions of genes
Measurement: association by literature curation

Genes (11):
- TNFRSF1A (TNF receptor superfamily member 1A)
- TYMS (thymidylate synthetase)
- LMNA (lamin A/C)
- BIRC5 (baculoviral IAP repeat containing 5)
- CBL (Cbl proto-oncogene)
- NGF (nerve growth factor)
- SELENOW (selenoprotein W)
- SELENON (selenoprotein N)
- DRD2 (dopamine receptor D2)
- TERT (telomerase reverse transcriptase)
- BCL2 (BCL2 apoptosis regulator)
